microRNA set: BOLA2
Species: Homo sapiens
Database: miEAA, miRTarBase mature

microRNAs (1):
- hsa-miR-26b-5p
